# ZNF76 (zinc finger protein 76)

Organism: Homo sapiens
Source: ChEA3, GTEx co-expression library
Content: the 300 genes whose expression follows the factor's most closely across GTEx samples

Co-expressed genes (300):
WDR6, PAN2, LUC7L, ZNF875, SH2B1, RING1, CDK5RAP3, EOLA1-DT, WDR73, MAN2C1, MZF1, DDX17, EOLA2-DT, SPG7, NSUN5P1, RHOT2, CHKB, AHSA2P, CCDC57, ZNF226, NAA40, PCED1A, HEMK1, RXRB, PNISR,
PARP6, ZNF780B, TUBGCP6, LENG8, HDAC6, CDRT4, SRSF5, POGZ, MBD6, CLK2, TTC14, TSC2, MTA1, PILRB, ZNF135, AKAP8L, IFT140, RBM6, CPSF7, AKT2, MRNIP, MRPS25, CCNL2, AAAS, PRPF40B,
APBB3, IFT172, DPH7, ZMAT1, ZNF10, PSMA3-AS1, CDK10, USP20, WDR59, TMEM259, ZNF606, GGA2, CIRBP, RBM19, PHC1, ARRDC1-AS1, DMAP1, POFUT2, WDR27, MSANTD2, AGAP6, SMPD4, RBM5, SUPT7L, GFOD3P,
TMED4, ZMIZ2, RIC3, INPPL1, THUMPD3-AS1, COG7, SH3BP5-AS1, PLA2G6, RGL2, STK36, INTS3, TMEM234, WBP1, SZT2, STAG3L5P, DDX56, RBM39, PNN, ENOSF1, TIA1, SNRNP70, AMT, YJU2B, GOLGA8B, PRPF3,
RTEL1, ZNF83, ZSWIM8, EPOR, PHF1, RGL3, CUL7, RSRP1, CFAP91, OBSL1, HSF4, ATG4B, COPS7B, PIGQ, DMTF1, FCSK, ACADVL, CCDC191, ZNF211, PNKP, GIGYF1, PI4KB, MIB2, UCKL1, TDRP,
TRIM52, ZNF692, ARMCX4, SPPL2B, SAFB2, ING5, METTL3, PABPN1, DDX5, AFG3L1P, PLEKHG4B, RMST, POLI, THOC1, GOLGA2P5, FASTK, TRMT2A, NKTR, U2AF1L4, DPP7, TAF1C, ATN1, ZNF767P, EFHC1, ACIN1,
CABIN1, TMEM147-AS1, SRRM2, ARFGAP1, PTPN23, SLC25A27, CCDC24, MC1R, LINC01089, COL4A3, OSGEP, ZNF862, TBCD, TMEM8B, ZRANB2, HEXD, DDX39B, DRC4, LCN12, CLASRP, KAT2A, ZNF594, PBX2, NXF1, KLF3-AS1,
NEURL4, CCDC66, EPM2AIP1, TPCN1, MTERF2, PTOV1, ZNF334, CELF6, PPIL2, AKAP17A, FHIP2B, EXD3, IVD, DXO, STX16, NAT9, PIDD1, TP53BP1, ANKS3, EME2, METTL25B, RAD51-AS1, C20orf96, ZNF182, KANSL3,
HNRNPH1, RHPN1, INTS11, RNF139-DT, BBS4, GOLGA8A, PABPC1L, SRSF1, ZNF638, DCAF8, SALL4, NPEPL1, LINC00896, TRIM45, ECHDC2, SDR39U1, PATZ1, CDAN1, DICER1-AS1, ARMCX2, ZNF518A, D2HGDH, BEND7, ZNF512B, ZNF580,
ILF3, ZNF140, NINL, LZTR1, CNOT3, SRSF6, KHDC4, PPP6R3, VPS28, L3MBTL1, USP40, VPS26A, RUSF1, RBCK1, ZNF251, OFD1, N4BP2L2, CCS, PPP1R8, UBXN11, INPP5E, PPP6R2, TTLL3, MTERF4, SF1,
CDK9, SKIC2, CEP95, BRD2, GATAD1, MHENCR, SYNE4, MARCHF9, HOOK2, MAMDC2-AS1, EXOC7, PRTG, ZNF154, SEC31B, ZNF514, VAMP7, GNAS, ACP6, NME3, RAB11B, WDR13, MELTF-AS1, METTL17, ZNF599, RECQL5,
DELE1, LINC00174, ZNF133, TCF25, ZNF577, EBF4, STK33, RAB5A, ZNF160, ATP13A1, UNK, ZNF248, TTC28-AS1, INO80E, ZSCAN9, ABCD4, KLHL14, PAX8, TCTN1, MATCAP1, SDHAP2, WDR90, ZNF559, ANKZF1, INPP5J
